gout
Homo sapiens, Harmonizome dataset HPO Gene-Disease Associations

Hereditary metabolic disorder characterized by recurrent acute arthritis, hyperuricemia and deposition of sodium urate in and around the joints, sometimes with formation of uric acid calculi. (Experimental Factor Ontology, EFO_0004274)

Link: http://compbio.charite.de/hpoweb/showterm?id=HP:0001997
Set type: phenotype
Association: gene-phenotype associations by mapping disease genes to disease phenotypes
Measurement: association by data aggregation

Genes (8):
MUC1 HNF1B PFKM PRPS1 HPRT1 SLC37A4 G6PC1 UMOD
